# TG(18:4(6Z,9Z,12Z,15Z)/16:0/22:6(4Z,7Z,10Z,13Z,16Z,19Z))

Organism: Homo sapiens
Source: Harmonizome dataset HMDB Metabolites of Enzymes
Set type: metabolite
Association: protein-metabolite associations by manual literature curation
Measurement: association by literature curation

Genes (34):
MOGAT1 SLC27A1 MGLL CPT1A PNPLA3 CD36 DGAT1 PNPLA4 PNLIP PLB1 APOA5 LIPA CES1 APOC3 P4HB APOB MTTP MOGAT3 LIPC PNLIPRP1 CEL DGAT2 LIPE LIPG CPT2
APOE CPT1B LPL MOGAT2 APOA4 PNLIPRP2 APOA1 CETP LIPF

Link: http://www.hmdb.ca/metabolites/HMDB55373
